Structure: Z1.pppaa
Species: Caenorhabditis elegans
Database: WormBase anatomy annotations
Description: post-embryonic cell of pedigree Z1.pppaa
Identifier: WBbt:0007669
Parent terms: is a post-embryonic cell

Genes expressed here (1):
- lin-12 (lin-12/Notch intracellular domain): uncertain, WBPaper00002277
